Organism: Homo sapiens
Source: Probes & Drugs

Targets (5):
- ADAM17 (ADAM metallopeptidase domain 17): biochemical pActivity 8.85
- MMP13 (matrix metallopeptidase 13): biochemical pActivity 7.13
- MMP14 (matrix metallopeptidase 14): biochemical pActivity 5.72
- MMP2 (matrix metallopeptidase 2): biochemical pActivity 6.46
- MMP1 (matrix metallopeptidase 1): biochemical pActivity 5.18

Compound: PD082019
